# ouabain

Organism: Homo sapiens
Source: DSigDB
Evidence: PubChem bioassay activity

Targets (22):
- APP (amyloid beta precursor protein)
- AR (androgen receptor): Ratio Potency (uM) 0.022421 uM; Ratio Potency (uM) 0.0393847 uM; Potency 0.0465 uM; Potency 0.19 uM
- ATAD5 (ATPase family AAA domain containing 5): Potency 0.092 uM; Potency 0.1636 uM
- CYP19A1 (cytochrome P450 family 19 subfamily A member 1)
- ESR1 (estrogen receptor 1): Potency 0.1634 uM; ER Potency (uM) 0.249293 uM; ER Potency (uM) 0.455268 uM; Potency 0.5308 uM
- GMNN (geminin DNA replication inhibitor): Potency 0.2593 uM
- KLF5 (KLF transcription factor 5): IC50 0.02973 uM; IC50 0.05532 uM; IC50 0.16455 uM
- MDM2 (MDM2 proto-oncogene)
- MDM4 (MDM4 regulator of p53)
- NOD1 (nucleotide binding oligomerization domain containing 1)
- NOD2 (nucleotide binding oligomerization domain containing 2)
- NPY1R (neuropeptide Y receptor Y1)
- NPY2R (neuropeptide Y receptor Y2)
- NR3C1 (nuclear receptor subfamily 3 group C member 1): Potency 0.2683 uM
- PTBP1 (polypyrimidine tract binding protein 1)
- S1PR4 (sphingosine-1-phosphate receptor 4)
- SLC6A3 (solute carrier family 6 member 3)
- STAT3 (signal transducer and activator of transcription 3): IC50 1.154 uM
- STK33 (serine/threonine kinase 33)
- TDP1 (tyrosyl-DNA phosphodiesterase 1): Potency 0.2371 uM; Potency 0.2661 uM; Potency 0.9441 uM; Potency 1.6789 uM
- TNF (tumor necrosis factor)
- TNFSF10 (TNF superfamily member 10)
